normal subtelomeric chromatin knob formation
Schizosaccharomyces pombe, PomBase single-locus phenotype annotations

A cellular process phenotype observed in the vegetative growth phase of the life cycle in which the formation of chromatin knobs in subtelomeric regions is normal (i.e. indistinguishable from wild type). Chromatin knobs are highly condensed chromatin bodies formed from subtelomeric heterochromatin (observed on chromosomes 1 and 2).

Identifier: FYPO:0005527
Synonyms: normal subtelomeric chromatin knob assembly
Parent terms: is a normal chromatin organization during vegetative growth

Genes whose perturbation gives this phenotype (7):
- cph2 (Clr6 histone deacetylase-associated PHD protein-2 Cph2): cph2delta (deletion, microscopy) PMID:40520116
- cph1 (Clr6 histone deacetylase-associated PHD protein-1 Cph1): cph1delta (deletion, microscopy) PMID:40520116
- cti6 (Rpd3L histone deacetylase complex PHD finger subunit Cti6): cti6delta (deletion, microscopy) PMID:40520116
- clr4 (histone lysine H3-K9 methyltransferase (Suv39) Clr4): clr4delta (deletion, microscopy) PMID:26205977
- png2 (chromatin modification family protein Png2): png2delta (deletion, microscopy) PMID:40520116
- swi6 (heterochromatin (HP1) family chromodomain protein Swi6): swi6delta (deletion, microscopy) PMID:26205977
- clr3 (class 2 histone deacetylase Clr3): clr3delta (deletion, microscopy) PMID:26205977
